GO term: calcium ion transport into cytosol
Species: Mus musculus
Database: Gene Ontology annotations
Description: The directed movement of calcium ions (Ca2+) into the cytosol.
Identifier: GO:0060402
Parent terms: is a positive regulation of cytosolic calcium ion concentration; is a calcium ion transmembrane import into cytosol
Aspect: biological process
Evidence codes: IBA biological aspect of ancestor; IEA electronic annotation; IMP mutant phenotype; ISO sequence orthology; ISS sequence or structural similarity

Genes annotated directly (10):
- Trpv5 (transient receptor potential cation channel, subfamily V, member 5): involved in, ISO; IEA
- Cacna1c (calcium channel, voltage-dependent, L type, alpha 1C subunit): involved in, ISS
- Ryr2 (ryanodine receptor 2, cardiac): involved in, IEA; ISO
- Cacna2d1 (calcium channel, voltage-dependent, alpha2/delta subunit 1): involved in, ISS; ISO
- Slc8a2 (solute carrier family 8 (sodium/calcium exchanger), member 2): involved in, ISO
- Cacna1i (calcium channel, voltage-dependent, alpha 1I subunit): involved in, IBA; ISO
- Cacna1g (calcium channel, voltage-dependent, T type, alpha 1G subunit): involved in, IBA; ISO
- Cacnb3 (calcium channel, voltage-dependent, beta 3 subunit): involved in, ISS; ISO
- Slc8a1 (solute carrier family 8 (sodium/calcium exchanger), member 1): involved in, IMP (occurs in heart) PMID:10967099; ISO
- Slc8a3 (solute carrier family 8 (sodium/calcium exchanger), member 3): involved in, ISO; IEA
